microRNA set: palmitoyl-[acyl-carrier-protein] hydrolase activity (GO:0016296)
Species: Homo sapiens
Database: miEAA, GO Annotations indirect mature

microRNAs (39):
hsa-miR-520d-3p hsa-miR-2053 hsa-miR-520c-3p hsa-miR-520e-3p hsa-miR-5696 hsa-miR-302e hsa-miR-17-5p hsa-miR-302d-3p hsa-miR-302b-3p hsa-miR-3679-3p hsa-miR-512-3p hsa-miR-520a-3p hsa-miR-150-5p hsa-miR-519d-3p hsa-miR-186-3p hsa-miR-93-5p hsa-miR-520b-3p hsa-miR-4729 hsa-miR-520h hsa-miR-520g-3p hsa-miR-302a-3p hsa-miR-6778-3p hsa-miR-6810-3p hsa-miR-20b-5p hsa-miR-6801-3p
hsa-miR-6882-3p hsa-miR-106a-5p hsa-miR-498-5p hsa-miR-6826-3p hsa-miR-3682-5p hsa-miR-331-3p hsa-miR-20a-5p hsa-miR-302c-3p hsa-miR-526b-3p hsa-miR-4699-3p hsa-miR-569 hsa-miR-106b-5p hsa-miR-373-3p hsa-miR-372-3p
